Disease: oculocerebrorenal syndrome
Species: Rattus norvegicus
Database: Rat Genome Database disease ontology annotations
Description: A syndrome that has material basis in mutation in the OCRL gene on chromosome Xq26 and that is characterized by hydrophthalmia, cataract, mental retardation, vitamin D-resistant rickets, amino aciduria, and reduced ammonia production by the kidney.
Identifier: DOID:1056
Synonyms: cerebro oculo renal syndrome; cerebrooculorenal syndrome; Lowe Bickel syndrome; Lowe disease; Lowe oculocerebrorenal syndrome; Lowe syndrome
Parent terms: is a X-linked recessive disease; is a syndrome; is a renal tubular transport disease; is a Metabolic Brain Diseases, Inborn; is a Amino Acid Transport Disorders, Inborn; is a Multiple Abnormalities
Child terms with annotated genes: renal hypomagnesemia 5 with ocular involvement (2)
Evidence codes: ISO sequence orthology

Genes annotated directly (1):
- Ocrl (OCRL, inositol polyphosphate-5-phosphatase): ISO from OMIM; ISO from ClinVar PMID:10364518; ISO from CTD PMID:9430698

Further genes annotated to more specific terms (2):
Cldn16, Cldn19
